Organism: Homo sapiens
Source: Human Phenotype Ontology gene annotations

Genes with this phenotype in their diseases (1):
- SFTPB (surfactant protein B): Neonatal acute respiratory distress syndrome due to SP-B deficiency (ORPHA:217563, frequent)

Further genes annotated to more specific terms (27):
- AGR2 (anterior gradient 2, protein disulphide isomerase family member)
- EIF2AK4 (eukaryotic translation initiation factor 2 alpha kinase 4)
- SLC34A2 (solute carrier family 34 member 2)
- CAPNS1 (calpain small subunit 1)
- FAM13A (family with sequence similarity 13 member A)
- ABCA3 (ATP binding cassette subfamily A member 3)
- BMPR2 (bone morphogenetic protein receptor type 2)
- SFTPC (surfactant protein C)
- TERT (telomerase reverse transcriptase)
- DSP (desmoplakin)
- SFTPA2 (surfactant protein A2)
- CSF2RB (colony stimulating factor 2 receptor subunit beta)
- STN1 (STN1 subunit of CST complex)
- NKX2-1 (NK2 homeobox 1)
- MUC5B (mucin 5B, oligomeric mucus/gel-forming)
- SFTPA1 (surfactant protein A1)
- IFIH1 (interferon induced with helicase C domain 1)
- NHEJ1 (non-homologous end joining factor 1)
- CSF2RA (colony stimulating factor 2 receptor subunit alpha)
- RTEL1 (regulator of telomere elongation helicase 1)
- HLA-DPB1 (major histocompatibility complex, class II, DP beta 1)
- ATP11A (ATPase phospholipid transporting 11A)
- PDCD1 (programmed cell death 1)
- COL3A1 (collagen type III alpha 1 chain)
- TERC (telomerase RNA component)
- PARN (poly(A)-specific ribonuclease)
- DPP9 (dipeptidyl peptidase 9)

Phenotype: Pulmonary opacity
Opacity refers to any area that preferentially attenuates the x-ray beam and therefore appears more opaque than the surrounding area. It is a nonspecific term that does not indicate the size or pathologic nature of the abnormality.
Identifier: HP:0031457
Parent terms: is a Abnormal pulmonary thoracic imaging finding
Child terms with annotated genes: Ground-glass opacification (27); Combined cystic and ground-glass pattern on pulmonary HRCT (1); Parenchymal consolidation (1)
